Organism: Homo sapiens
Source: ChEA3 tissue library, brain
Content: genes co-expressed with the factor in samples of this tissue

Co-expressed genes (300):
GPRASP3P1, TCP10L3, TMEM252, RP11-456P18.2, UGT2A1, RP11-175B9.2, RP1-172B20.6, RP11-323A7.1, BNIP3P35, KCTD9, RP11-526A4.1, SLC25A31, SLFN13, ZNF101P2, PDCD6IPP2, RP11-3B12.4, MYOM3, LBX2, CH17-39B16.5, PLPP2, FHDC1, KRTAP5-11, INSL6, KCNE4, ACP7,
CTC-563A5.4, C3orf49, RP1-253B10.2, FAM13A, NAT16, ABC7-42418200C9.1, PANX3, RGN, CHKB, ARHGAP15, TANC1, IL6R, UGT1A1, POU6F1, AC006449.1, AC006449.2, STAG3L2, MAST3, POU2AF1, RP11-244E17.1, PRPF3, SLFN12L, ALS2, GTF2IRD2B, CATSPERD,
DPYSL2, ACAP1, CABP4, TSPYL1, RP11-326L9.2, DDX43, RP1, CPQ, CLK1, AC066615.1, LRRC38, MAP1B, PARVB, RP11-572P18.1, SUMF1, TCAF2, AC016142.1, AC104981.1, AL133335.1, DNAJB13, FBXO48, AC009237.8, FAM169BP, ALPK1, AL137860.1,
SLC27A1, SKIL, AC008810.1, AL135745.1, RP11-12A20.7, LILRB4, OLA1P3, EPHA1, CTD-2554C21.2, RERG, DOCK8-AS1, STAG3L3, SEPTIN14, RP11-1149M3.2, CACNB2, RAX2, ADGRD1, SERPINA11, IKZF3, YPEL5, FBXL2, HMGB1P8, SYNE3, ZNF711, HTR3B,
LDHAL6CP, AC109829.2, RPS3AP44, POGZ, ZC2HC1A, TRIM46, C1orf56, TSC22D2, GOLGA6L22, AKR1B1P6, GSDMD, PPP1R21, CLLU1, STOML1, RC3H1, NHLH2, SLC47A1, ICAM2, RGSL1, NCKAP1L, TLL2, FGD6, ABCA6, METTL21EP, RP11-333E13.4,
GGT6, TCAM1P, AMER3, DUXAP9, POU5F1B, AC006987.4, NKPD1, SELENOW, MAK, KCNH8, RP11-568K15.1, AC005086.2, SLC48A1, ZNF532, C8orf34, SACK1F, ECHDC2, IL21R, ZNF154, AP006285.1, AP006285.2, AC004076.7, GALR1, RP11-749H20.3, DDX3X,
TEX35, KIAA2012, AC109486.1, DISP2, OPRD1, PCDHGA4, HMGN1P4, ERVMER34-1, TNFRSF9, PTPN7, KCNJ5, FRYL, RPL7, SDS, PCMTD2, HTN1, DDX50P1, ADGRF1, RP11-822E23.6, SPATA6L, LDHB, PPARGC1B, GCSAML, RAB4B, RP11-2J18.1,
PTGIR, MYO1G, RP5-1063M23.3, ANKEF1, AC007163.1, LYL1, GPR55, SLC34A2, CHD9, TCF23, MORF4L2, TMPRSS4, APELA, PYGM, CNGB1, STPG1, RP11-599B13.6, RP11-484L7.2, AP5S1, SLC37A2, MT-CO2, CFAP69, FCF1P2, SMIM14, PALD1,
RP11-386I23.1, KMT2E, RAB6C-AS1, TMEM268, PDE6A, PRDX5, FFAR4, ACSM2A, YWHAZ, SRRM1, EIF4E, TBC1D24, SCHIP1, ZFP42, MMRN2, AL365202.1, FBXO3, STMN1, RBP7, SHISAL2A, DGKA, MORN3, ARL2, RP5-1000K24.2, SLC5A5,
CFAP74, CSNK1A1, NDUFA13, RIPK3, CCDC200, AKR1B15, HNRNPDL, RASEF, ZNF969P, GPI, SIDT2, ACOT11, DRC7, MAS1, NUDT3, ESAM, CATSPERB, CLEC4C, RDH16, IYD, GPER1, SEC14L6, XDH, ANKRD20A19P, ZNF286B,
GLG1, EPPIN, RP11-455G16.1, ELMO1, RP11-286N22.8, STAM, RP11-250H24.6, RP11-10O17.1, CAPS2, FAM234B, LASP1NB, SLC44A3-AS1, CRTAC1, PRELP, ANKRD10, GUSBP4, PIK3IP1, SIGLEC10, MAPRE2, BLCAP, TNS4, GRM3, WDR26, GNB5, KCNC4,
BNIP3L, TMCC1, ZNF785, FBXW4, ZNF776, ENDOV, CALM2, ARID1B, GNG3, G6PC1, GTSF1, GPR137B, TMPRSS5, PLEKHG6, AMER2, CACNB3, NBEAP1, CTB-159G17.3, IL17RC, SOX11, PROM2, ABCA17P, TXNRD2, PYHIN1, KLRK1

Transcription factor: ZNF747 (zinc finger protein 747)
